Organism: Drosophila melanogaster
Source: Gene Ontology annotations
Aspect: molecular function
Evidence codes: IBA biological aspect of ancestor; IDA direct assay; IEA electronic annotation; ISS sequence or structural similarity; NAS non-traceable author statement; TAS traceable author statement

Genes annotated directly (15):
- CG12493 (uncharacterized protein): enables, ISS PMID:10908586
- CG5641 (uncharacterized protein): enables, ISS; IBA
- CG8441 (uncharacterized protein): enables, IEA; IBA
- cGlr1 (cGAS-like receptor 1): enables, IDA PMID:34261127; IDA PMID:34261128
- cGlr2 (cGAS-like receptor 2): enables, IDA (part of cGAS/STING signaling pathway) PMID:37659413
- DIP1 (DISCO Interacting Protein 1): enables, IDA PMID:15039447; IDA PMID:20643095; IBA
- drosha (drosha): enables, ISS PMID:10908586
- loqs (loquacious): enables, IBA; ISS PMID:10908586
- mle (maleless): enables, IEA; ISS; ISS PMID:10908586
- mRpL44 (mitochondrial ribosomal protein L44): enables, IEA
- pasha (partner of drosha): enables, IBA; ISS PMID:10908586
- r2d2 (r2d2): enables, IBA; ISS PMID:10908586
- Son (Son RNA binding protein): enables, ISS PMID:10908586
- stau (staufen): enables, TAS PMID:10449356; IBA; ISS PMID:10908586
- Tcs1 (Threonyl-carbamoyl synthesis 1): enables, IEA

Genes annotated directly: enables, IBA (7):
Adar Adat1 Aptx ath blanks roq Zn72D

Complexes and other annotated entities (1):
- TDRD3-TOP3B type IA topoisomerase complex: enables, NAS PMID:27582462

GO term: double-stranded RNA binding
Binding to double-stranded RNA.
Identifier: GO:0003725
Synonyms: dsRNA binding
Parent terms: is a RNA binding
